# Regulation Of NF-kappa B Signaling R-HSA-9758274

Organism: Homo sapiens
Source: Enrichr library Reactome 2022
Set type: genes taking part in a curated pathway
Resource: https://reactome.org/download-data

Genes (18):
IKBKB UBC LRRC14 CASP8 UBB TANK USP18 IKBIP TRAF6 RPS27A N4BP1 USP14 NLRC5 CHUK TP53 IKBKG NLRX1 UBA52
